Organism: Homo sapiens
Source: miEAA, HMDD precursor

microRNAs (5):
- hsa-mir-21
- hsa-mir-222
- hsa-mir-335
- hsa-mir-195
- hsa-mir-26b

microRNA set: Eclampsia
